# CHEMBL460515

Organism: Homo sapiens
Source: DSigDB
Evidence: PubChem bioassay activity

Targets (12):
- APP (amyloid beta precursor protein)
- BAZ2B (bromodomain adjacent to zinc finger domain 2B): Potency 50.1187 uM
- HPGD (15-hydroxyprostaglandin dehydrogenase): Potency 15.8489 uM
- MMP13 (matrix metallopeptidase 13)
- NFKB1 (nuclear factor kappa B subunit 1): EC50 1.021 uM
- NPC1 (NPC intracellular cholesterol transporter 1): Potency 2.2387 uM
- NR0B1 (nuclear receptor subfamily 0 group B member 1)
- NR5A1 (nuclear receptor subfamily 5 group A member 1)
- RACGAP1 (Rac GTPase activating protein 1): IC50 57.68 uM
- RELA (RELA proto-oncogene, NF-kB subunit): EC50 1.021 uM
- STAT1 (signal transducer and activator of transcription 1)
- STAT3 (signal transducer and activator of transcription 3)
